ZNF555 (zinc finger protein 555)
Homo sapiens, ChEA3 tissue library, brain

Content: genes co-expressed with the factor in samples of this tissue

Co-expressed genes (300):
ZNF14, RP13-643D4.1, FAM8A6P, ZNF883, ZBTB35, LRIG3, RP11-71H17.1, ANGPTL7, GALK2, LRIF1, TMPRSS11A, OCLN, ZNF41, CH17-472G23.4, RP5-882O7.1, ACSM2A, STK33, TCF4, NT5C2, TMPOP2, ST6GAL2, EYS, TCAF2, ZC3H11D, EFHC1,
HTN1, INHCAP, ABCC9, LEAP2, THAP12P9, KIR3DX1, AL365202.1, SPATA6L, ARHGAP15, PRDM7, TMEM182, ACOT11, RP11-146B14.1, PDE6A, CFAP69, TECRL, TPH2, AP002962.1, USP3, ANKRD10, KIT, RP11-90P5.1, ACSM6, RDH16, PTEN,
NXNL2, CTCFL, HTRA4, IAH1, RP11-749H20.3, GTSF1, TIGD1, GOLPH3L, ADGB, INO80D, GALR1, RP11-268I9.1, CTD-2554C21.2, PARP15, ANKRD20A19P, REXO1L1P, DELEC1, AL023806.1, LDHAL6CP, PPP1CB, OPHN1, EFCAB3, TRAPPC3L, OTUD6B, CTD-2301A4.3,
PCDHA4, RP11-38C17.1, INTS6, LINC02898, EIF4E, STAG3L3, MARCKS, TG, ABHD18, ANKLE1, ZMYM5, MYOM3, TMEM212, CYSLTR1, ALPK1, CCDC66, NECTIN4, OR5P3, CCDC169, RP11-153M7.3, CASP14, SLC35A5, SLX4IP, TOR1AIP2, PABPC1P11,
ATP10B, FMO5, KLRD1, POTEC, RP11-307A17.2, MRPL42, SLC5A1, EPPIN, RGPD3, ZNF292, SHISA9, CCDC122, NUP155, SYCP1, BMS1P2, TOGARAM2, FGF5, TP53BP1, SUCLG2P4, LCLAT1, LILRB4, CYP2D6, KCNE4, ZNF644, SRSF6,
SLFN12L, MDM4, TLK1, ERVW-1, ADH4, PIAS2, OR11A1, WSB1, OLA1P3, EPM2AIP1, ANKRD36BP2, CRACR2A, TSC22D2, ACSM2B, TMEM67, KYNU, MGAT4EP, GCSAML, NOL11, GSG1, C8orf34, GADL1, NOX5, MCOLN3, TCAM1P,
ZNF431, RP11-484L7.2, DCLRE1C, RAD52, ASB4, XAF1, RIMKLB, RO60, ZCCHC2, AMD1P4, PGBD2, HTR3B, ZSCAN30, POGLUT1, NIBAN3, ORC4, ASB3, AC008072.1, IGDCC4, HELB, ZNF716, HSD17B2, RP11-455G16.1, RGPD5, BAG4,
GLIPR1L2, ZNF225, AC008565.1, MIDEAS, ZC3HAV1L, B3GAT2, TTC6, SULT1C5P, RP11-548K12.6, CLN5, IGFL4, AKR1B15, RP5-1000K24.2, CSNK1A1, RBBP4P1, TDRD9, OR2A9P, RP11-386I23.1, CA5B, ST8SIA6, HNRNPH1, SRRD, EFCAB6, C6orf62, OR7D2,
UGGT2, RGPD8, ESR2, TPTEP1, RP11-526A4.1, ZNF518A, POLR1HASP, FBXL20, FRK, CEP20, MMS22L, HYAL4, EFTUD2, MYLK3, ACKR2, SLC9A4, MAP1B, RP11-638I2.10, ASTN2, CLK1, PUS7L, ABCA6, PKD1L2, KANSL1L, WDPCP,
KMT2C, BNIP3L, SEC14L6, IGHVII-28-2, ARID2, DDHD1, ZNF471, SEC22B, SPATA1, KLHL28, CASP10, KCNE1, ZNF518B, MRPL30P1, SLC30A2, FCRL5, ZNF286A, MCTP2, SRGAP2C, SSBP2, ADGRE2, TNFRSF9, SOX11, IYD, INTU,
NHSL1, GPR137C, FAM47E, RP11-79D8.2, CHP2, WHAMMP3, FAM186A, MORC4, REV3L, ETNK1, ANKRD36C, MEIOC, PATL2, PDS5B, UGT1A1, WNK3, FABP2, DCDC1, ANKRD12, ATP8B3, SSX1, RPS4XP5, LRRC37A7P, SFT2D2, G6PC1,
MTPAP, RP11-568K15.1, ADGRF1, CCDC125, CLEC17A, KCNK6, CTA-313A17.3, ANKRD30BP2, KLF8, GGT6, C4BPB, GPR4, ANKK1, PPP1R9A, SCNN1G, CHD9, FSIP2, RP4-635E18.9, SCART1, SHC4, CREB5, IKZF3, FAM241A, MBD5, KCNJ5
